Phenotype: kinked sperm flagellum
Species: Mus musculus
Database: Mouse Genome Informatics, Mammalian Phenotype annotations of single-gene genotypes
Description: a sharp bend or zigzag in the sperm tail
Identifier: MP:0009237
Synonyms: sharp sperm flagellar bending; sharply bent sperm tail; sperm flagellar angularity; sperm flagellar angulation
Parent terms: is a abnormal sperm flagellum morphology

Genes whose perturbation gives this phenotype (58):
- Tulp2 (TUB like protein 2): Tulp2<em1Huizh>/Tulp2<em1Huizh> PMID:33763418
- Adcy10 (adenylate cyclase 10): Adcy10<tm1Lex>/Adcy10<tm1Lex> PMID:16054031
- Sypl1 (synaptophysin like 1): Sypl1<tm1b(KOMP)Wtsi>/Sypl1<tm1b(KOMP)Wtsi> PMID:37607933
- Gykl1 (glycerol kinase-like 1): Gykl1<em#Juhu>/Gykl1<em#Juhu> PMID:28852571; Gykl1<em#Juhu>/Gykl1<+> PMID:28852571
- Armc12 (armadillo repeat containing 12): Armc12<em1Osb>/Armc12<em1Osb> PMID:33536340; Armc12<em3Osb>/Armc12<em3Osb> PMID:33536340
- Rnf133 (ring finger protein 133): Rnf133<em1Zuk>/Rnf133<em1Zuk> PMID:35831855
- Cfap65 (cilia and flagella associated protein 65): Cfap65<em1Yqt>/Cfap65<em1Yqt> PMID:34231842
- Tmem225 (transmembrane protein 225): Tmem225<em1Jliu>/Tmem225<em1Jliu> PMID:38246484
- Qrich2 (glutamine rich 2): Qrich2<em1Xdz>/Qrich2<em1Xdz> PMID:30683861
- Taf7l (TATA-box binding protein associated factor 7 like): Taf7l<tm1.1Jw>/Y PMID:17242199
- Cfap57 (cilia and flagella associated protein 57): Cfap57<em1Qsh>/Cfap57<em1Qsh> PMID:36752199
- Septin12 (septin 12): Septin12<tm1.1Plk>/Septin12<+> PMID:19359518; Septin12<tm3Plk>/Septin12<tm3Plk> PMID:25588830; Septin12<em1Lych>/Septin12<em1Lych> PMID:35547809
- Cfap206 (cilia and flagella associated protein 206): Cfap206<tm1.2Gos>/Cfap206<tm1.2Gos> PMID:32376681; Cfap206<em1Yxc>/Cfap206<em1Yxc> PMID:34255152
- Foxi1 (forkhead box I1): Foxi1<tm1Sven>/Foxi1<tm1Sven> PMID:16932748
- Dnah2 (dynein, axonemal, heavy chain 2): Dnah2<em1(IMPC)Tcp>/Dnah2<em1(IMPC)Tcp> PMID:33968937
- repro28: repro28/repro28
- Emc10 (ER membrane protein complex subunit 10): Emc10<tm1.2Smoc>/Emc10<tm1.2Smoc> PMID:29659949
- Dnah8 (dynein, axonemal, heavy chain 8): Dnah8<em1Osb>/Dnah8<em1Osb> PMID:32619401
- Akap4 (A kinase anchor protein 4): Akap4<em1Bbw>/Y PMID:38050179
- Pla2g3 (phospholipase A2, group III): Pla2g3<tm1Murm>/Pla2g3<tm1Murm> PMID:20424323
- Best1 (bestrophin 1): Best1<tm1Web>/Best1<tm1Web> PMID:25941382
- Adgrg2 (adhesion G protein-coupled receptor G2): Adgrg2<tm1Bend>/Y PMID:15367682
- Ttc21a (tetratricopeptide repeat domain 21A): Ttc21a<em1Fzh>/Ttc21a<em1Fzh> PMID:30929735
- Ap1g1 (adaptor protein complex AP-1, gamma 1 subunit): Ap1g1<fgt>/Ap1g1<fgt> PMID:27090238
- Fshr (follicle stimulating hormone receptor): Fshr<tm1Saco>/Fshr<tm1Saco> PMID:10775161
- Rimbp3 (RIMS binding protein 3): Rimbp3<tm1Gxu>/Rimbp3<tm1Gxu> PMID:19091768
- Zdhhc19 (zinc finger, DHHC domain containing 19): Zdhhc19<em1Cya>/Zdhhc19<em1Cya> PMID:34445597
- Cfap61 (cilia and flagella associated protein 61): Cfap61<em1Mngx>/Cfap61<em1Mngx> PMID:34792097
- Zfp42 (zinc finger protein 42): Zfp42<tm1.1Log>/Zfp42<tm1.1Log> PMID:21641340
- Gpx4 (glutathione peroxidase 4): Gpx4<tm3Marc>/Gpx4<tm3Marc> PMID:19417079; Gpx4<tm4Marc>/Gpx4<+> PMID:25922076
- Herc4 (hect domain and RLD 4): Herc4<Gt(RRH224)Byg>/Herc4<Gt(RRH224)Byg> PMID:17967448
- Slc26a8 (solute carrier family 26, member 8): Slc26a8<tm1Ggac>/Slc26a8<tm1Ggac> PMID:17517695
- Hipk4 (homeodomain interacting protein kinase 4): Hipk4<tm1b(KOMP)Mbp>/Hipk4<tm1b(KOMP)Mbp> PMID:32163033
- Adam7 (a disintegrin and metallopeptidase domain 7): Adam7<tm1Tigm>/Adam7<tm1Tigm> PMID:26246218
- Cep70 (centrosomal protein 70): Cep70<em1Qiao>/Cep70<em1Qiao> PMID:33980814
- Tex46 (testis expressed 46): Tex46<em1Ncvc>/Tex46<em1Ncvc> PMID:38516277
- Drc1 (dynein regulatory complex subunit 1): Drc1<em2Mngx>/Drc1<em2Mngx> PMID:34169321; Drc1<em3Mngx>/Drc1<em3Mngx> PMID:34169321
- Misfa (mitochondrial sheath formation associated): Misfa<em1Kei>/Misfa<em1Kei> PMID:35228556; Misfa<em5Kei>/Misfa<em5Kei> PMID:35228556
- Odf2 (outer dense fiber of sperm tails 2): Odf2<Gt(XL169)Byg>/Odf2<+> PMID:20550699
- Eno4 (enolase 4): Eno4<Gt(RRF299)Byg>/Eno4<Gt(RRF299)Byg> PMID:23446454
- Atp1a4 (ATPase, Na+/K+ transporting, alpha 4 polypeptide): Atp1a4<tm1Itl>/Atp1a4<tm1Itl> PMID:21187400; Atp1a4<tm1Blac>/Atp1a4<tm1Blac> PMID:23229519
- Cabs1 (calcium binding protein, spermatid specific 1): Cabs1<em1Ntu>/Cabs1<em1Ntu> PMID:33440775
- Ddhd1 (DDHD domain containing 1): Ddhd1<tm1.1Katn>/Ddhd1<tm1.1Katn> PMID:24599962
- Csnk2a2 (casein kinase 2, alpha prime polypeptide): Csnk2a2<tm1Dcs>/Csnk2a2<tm1Dcs> PMID:10471512
- Ccdc181 (coiled-coil domain containing 181): Ccdc181<em1Qsh>/Ccdc181<em1Qsh> PMID:39245650
- Cfap47 (cilia and flagella associated protein 47): Cfap47<em1Fzh>/Y PMID:33472045
- Cfap44 (cilia and flagella associated protein 44): Cfap44<em1Fzh>/Cfap44<em1Fzh> PMID:28552195
- Ggnbp1 (gametogenetin binding protein 1): Ggnbp1<em1Lchao>/Ggnbp1<em1Lchao> PMID:32139124
- Egr4 (early growth response 4): Egr4<tm1Jmi>/Egr4<tm1Jmi> PMID:10529423
- Mns1 (meiosis-specific nuclear structural protein 1): Mns1<tm1Jw>/Mns1<tm1Jw> PMID:22396656
- Cfap43 (cilia and flagella associated protein 43): Cfap43<em1Fzh>/Cfap43<em1Fzh> PMID:28552195; Cfap43<em2Fzh>/Cfap43<em2Fzh> PMID:28552195
- Slc22a14 (solute carrier family 22 (organic cation transporter), member 14): Slc22a14<em1Fjw>/Slc22a14<em1Fjw> PMID:27811987
- Spink2 (serine peptidase inhibitor, Kazal type 2): Spink2<Gt(327A6)Cmhd>/Spink2<Gt(327A6)Cmhd> PMID:21705336
- Septin4 (septin 4): Septin4<tm1Ksh>/Septin4<tm1Ksh> PMID:15737930; Septin4<tm1Hs>/Septin4<+> PMID:15737931
- Vdac3 (voltage-dependent anion channel 3): Vdac3<em1Kei>/Vdac3<em1Kei> PMID:35228556
- Spag16 (sperm associated antigen 16): Spag16<tm1Jfs>/Spag16<+> PMID:15328412
- Lrp8 (low density lipoprotein receptor-related protein 8, apolipoprotein e receptor): Lrp8<tm1Her>/Lrp8<tm1Her> PMID:12695510
- Gk2 (glycerol kinase 2): Gk2<em#Juhu>/Gk2<em#Juhu> PMID:28852571; Gk2<em#Juhu>/Gk2<+> PMID:28852571; Gk2<em1Osb>/Gk2<em1Osb> PMID:30662012
